Set: GOBP_NEGATIVE_REGULATION_OF_MONOCYTE_CHEMOTACTIC_PROTEIN_1_PRODUCTION
Species: Homo sapiens
Database: MSigDB 2026.2.Hs, GO biological process
Description: negative regulation of monocyte chemotactic protein-1 production
Exact source: GO:0071638

Members (6):
APOD, GSTP1, CD24, SOCS5, C1QTNF3, NR1H4
